Organism: Caenorhabditis elegans
Source: Gene Ontology annotations
Aspect: biological process
Evidence codes: IBA biological aspect of ancestor; IDA direct assay; IEA electronic annotation; IMP mutant phenotype

Genes annotated directly (14):
- asd-1 (RRM domain-containing protein): involved in, IEA; IBA
- asd-2 (K Homology domain-containing protein;RNA-binding protein asd-2): involved in, IMP PMID:18230701; IMP (occurs in body wall muscle cell; has input unc-60) PMID:23071450
- ccdc-55 (Nuclear speckle splicing regulatory protein 1 homolog): involved in, IEA
- exc-7 (RRM domain-containing protein): involved in, IMP PMID:24910101
- fox-1 (Sex determination protein fox-1): involved in, IMP PMID:33372658; IEA; IBA
- mfap-1 (Microfibrillar-associated protein 1): involved in, IMP (has input tos-1) PMID:22829783
- rnp-6 (Poly(U)-binding-splicing factor rnp-6): involved in, IEA; IBA
- rpl-12 (Large ribosomal subunit protein uL11): involved in, IDA PMID:10970881
- sex-1 (Steroid hormone receptor family member cnr14): involved in, IMP PMID:33372658
- smu-1 (Smu-1 suppressor of mec-8 and unc-52 protein): involved in, IMP PMID:11438655
- smu-2 (Smu-2 suppressor of mec-8 and unc-52 protein): involved in, IMP PMID:15254247
- spn-4 (RRM domain-containing protein): involved in, IEA; IBA
- sup-12 (RRM domain-containing protein): involved in, IMP (occurs in body wall muscle cell; has input unc-60) PMID:23071450
- unc-75 (RRM domain-containing protein): involved in, IMP PMID:24910101; IBA

Genes annotated directly: involved in, IBA (22):
- rsp-5 (putative splicing factor, arginine/serine-rich 5)
- fubl-3 (K Homology domain-containing protein)
- hrpk-2 (KH domain-containing protein hrpk-2)
- rsp-4 (putative splicing factor, arginine/serine-rich 4)
- etr-1 (RRM domain-containing protein)
- nova-1 (K Homology domain-containing protein;KH domain-containing protein)
- rbd-1 (RRM domain-containing protein)
- rbm-25 (PWI domain-containing protein;RRM domain-containing protein)
- Y57G11A.5 (RRM domain-containing protein)
- rnp-8 (RRM domain-containing protein)
- pes-4 (K Homology domain-containing protein)
- E02D9.1 (K Homology domain-containing protein)
- fubl-2 (K Homology domain-containing protein)
- mina-1 (Messenger RNA-binding inhibitor of apoptosis 1)
- rsp-2 (putative splicing factor, arginine/serine-rich 2)
- rsp-3 (putative splicing factor, arginine/serine-rich 3)
- fubl-1 (K Homology domain-containing protein)
- rbm-7 (RRM domain-containing protein)
- rnp-1 (RNA-binding protein rnp-1)
- rsp-6 (putative splicing factor, arginine/serine-rich 6)
- tofu-7 (K Homology domain-containing protein)
- fubl-4 (K Homology domain-containing protein)

GO term: regulation of alternative mRNA splicing, via spliceosome
Any process that modulates the frequency, rate or extent of alternative splicing of nuclear mRNAs.
Identifier: GO:0000381
Synonyms: regulation of alternative nuclear mRNA splicing, via spliceosome
Parent terms: is a regulation of mRNA splicing, via spliceosome
Regulates: regulates alternative mRNA splicing, via spliceosome
